regulation of cell growth
Danio rerio, Gene Ontology annotations

Any process that modulates the frequency, rate, extent or direction of cell growth.

Identifier: GO:0001558
Parent terms: is a regulation of growth; is a regulation of cellular component organization
Regulates: regulates cell growth
Child terms with annotated genes: positive regulation of cell growth (13); negative regulation of cell growth (9); regulation of extent of cell growth (29); regulation of chondrocyte hypertrophy (1); regulation of dendrite extension (1)
Aspect: biological process
Evidence codes: IBA biological aspect of ancestor; IEA electronic annotation; ISS sequence or structural similarity; TAS traceable author statement

Genes annotated directly (4):
- lamtor2 (late endosomal/lysosomal adaptor, MAPK and MTOR activator 2): involved in, ISS
- bap1 (BRCA1 associated deubiquitinase 1): involved in, ISS
- wfdc1 (WAP four-disulfide core domain 1): involved in, IBA
- setd3 (SET domain containing 3, actin histidine methyltransferase): involved in, TAS PMID:21307598

Genes annotated directly: involved in, IEA (4):
kazald2, si:ch73-330k17.3, igfbp7, kazald3

Further genes annotated to more specific terms (39):
clstn1, shtn1, sh3bp4a, ewsr1a, l1cama, kif15, tncb, chrna1, slc44a4, ncaldb, rptor, l1camb, dscamb, plxna3, dip2ba, wnt4, epha4b, cdh2, pik3ca, jupa, dnph1, slit3, smn1, nme6, gjd2b,
extl3, supv3l1, osgin2, sema3d, casp9, pard3ab, spast, mxra5a, dcc, nsmfb, ext2, epha4a, mapk14a, minar1
